CD27 receptor binding
Gallus gallus, Gene Ontology annotations

Binding to a CD27, a receptor found on the surface of T cells and some B cells and NK cells.

Identifier: GO:0005175
Parent terms: is a tumor necrosis factor receptor superfamily binding
Aspect: molecular function
Evidence codes: IEA electronic annotation

Genes annotated directly (1):
- SIVA1 (SIVA1 apoptosis inducing factor): enables, IEA
